Therapeutic Target Database, clinical trial target

Drugs by highest clinical status
Phase 2: E7820 (inhibitor)
Investigative: MAGGIEMYCIN (inhibitor); 3-(3-(carbamoyl)benzamido)propanoic acid (inhibitor); 3-(3-(benzamido)-5-nitrobenzamido)propanoic acid (inhibitor); 3-(3-(carbamoyl)benzamido)-3-phenylpropanoic acid (inhibitor)

Function: It recognizes the proline-hydroxylated sequence G-F-P-G-E-R in collagen. It is responsible for adhesion of platelets and other cells to collagens, modulation of collagen and collagenase gene expression, force generation and organization of newly synthesized extracellular matrix. Integrin alpha-2/beta-1 is a receptor for laminin, collagen, collagen C-propeptides, fibronectin and E-cadherin.
Class: Integrin
Synonyms: VLA-2 subunit alpha; VLA-2 alphachain; VLA-2; Platelet membrane glycoprotein Ia; Platelet glycoprotein Ia/IIa; Glycoprotein Ia-IIa; GPIa/IIa; GPIa; Collagen receptor; CD49b; CD49 antigen-like family member B; Adhesive platelet receptor alpha1 beta2
Gene: ITGA2
Target: Integrin alpha-2 (ITGA2)
